Organism: Sus scrofa
Source: Gene Ontology annotations
Aspect: molecular function
Evidence codes: IBA biological aspect of ancestor; IEA electronic annotation; ISS sequence or structural similarity

Genes annotated directly (3):
- EIF4EBP1: enables, IEA; IBA
- EIF4EBP3: enables, IEA; IBA
- ANGEL1 (angel homolog 1): enables, ISS; IEA

Genes annotated directly: enables, IEA (4):
DDX3X EIF4EBP2 EIF4G1 HHEX

GO term: eukaryotic initiation factor 4E binding
Binding to eukaryotic initiation factor 4E, a polypeptide factor involved in the initiation of ribosome-mediated translation.
Identifier: GO:0008190
Synonyms: eIF4E binding
Parent terms: is a translation initiation factor binding
